ZNF205 (Homo sapiens): relations recorded in MSigDB transcription factor motif sets

ZNF205 has its expression controlled by ELK1; ETS1; ETS2; MYOD1; NR3C1; PITX2; TCF3; VDR.